Cytotoxic T helper 1 cell, Liver
Homo sapiens, CellMarker 2.0

Papers: Liver Immune Profiling Reveals Pathogenesisand Therapeutics for Biliary Atresia. Cell 2020 (PMID 33248023)
Tissue: Liver
Condition: normal

Marker genes (2):
- CXCR3 (C-X-C motif chemokine receptor 3): experiment (PMID 33248023)
- IFNG (interferon gamma): experiment (PMID 33248023)
